# Diabetes Mellitus, Transient Neonatal, 1

Organism: Homo sapiens
Source: Enrichr library DisGeNET
Set type: genes associated with a disease
Resource: https://www.disgenet.org

Genes (12):
- ABCC8 (ATP binding cassette subfamily C member 8)
- CDKN1C (cyclin dependent kinase inhibitor 1C)
- H19 (H19 imprinted maternally expressed transcript)
- HYMAI (hydatidiform mole associated and imprinted)
- INS (insulin)
- KCNA3 (potassium voltage-gated channel subfamily A member 3)
- KCNJ11 (potassium inwardly rectifying channel subfamily J member 11)
- PLAGL1 (PLAG1 like zinc finger 1)
- SOSTDC1 (sclerostin domain containing 1)
- TNDM (diabetes mellitus, transient neonatal)
- ZACN (zinc activated ion channel)
- ZFP57 (ZFP57 zinc finger protein)
